Organism: Homo sapiens
Source: miEAA, NPInter mature

microRNAs (8):
- hsa-miR-106a-3p
- hsa-miR-185-3p
- hsa-miR-22-3p
- hsa-miR-370-3p
- hsa-miR-4306
- hsa-miR-4644
- hsa-miR-6893-3p
- hsa-miR-874-3p

microRNA set: RP5-902P8.12
